Set: positive regulation of neurotransmitter secretion (GO:0001956)
Species: Caenorhabditis elegans
Database: WormEnrichr library GO Biological Process 2018
Set type: genes annotated to a Gene Ontology biological process

Genes (16):
- aex-1 (C2 domain-containing protein aex-1)
- aex-3 (MAP kinase-activating death domain protein)
- egl-21 (Carboxypeptidase E)
- egl-3 (Neuroendocrine convertase 2)
- egl-30 (Guanine nucleotide-binding protein subunit alpha)
- egl-8 (1-phosphatidylinositol 4,5-bisphosphate phosphodiesterase;1-phosphatidylinositol 4,5-bisphosphate phosphodiesterase beta egl-8;Phosphoinositide phospholipase C)
- gar-3 (Muscarinic acetylcholine receptor gar-3)
- ida-1 (Receptor-type tyrosine-protein phosphatase-like ida-1)
- inpp-1 (Inositol polyphosphate-related phosphatase domain-containing protein)
- rho-1 (Ras-like GTP-binding protein rhoA)
- slo-2 (RCK N-terminal domain-containing protein)
- sphk-1 (Sphingosine kinase 1)
- unc-18 (Acetylcholine regulator unc-18)
- unc-26 (Synaptojanin)
- unc-29 (Acetylcholine receptor subunit beta-type unc-29)
- unc-73 (CRAL-TRIO domain-containing protein;DH domain-containing protein;Rho guanine nucleotide exchange factor 26;Triple functional domain protein)
